checkpoint clamp complex
Xenopus laevis, Gene Ontology annotations

Conserved heterotrimeric complex of PCNA-like proteins that is loaded onto DNA at sites of DNA damage.

Identifier: GO:0030896
Synonyms: CCC; Rad9-Hus1-Rad1 (9-1-1) clamp complex
Parent terms: is a nuclear protein-containing complex; part of condensed nuclear chromosome
Aspect: cellular component
Evidence codes: IEA electronic annotation

Genes annotated directly (3):
- hus1.L (HUS1 checkpoint clamp component L homeolog): part of, IEA
- rad9a.L (RAD9 checkpoint clamp component A L homeolog): part of, IEA
- rad9b.L (RAD9 checkpoint clamp component B L homeolog): part of, IEA
